GO term: thrombopoietin receptor activity
Species: Mus musculus
Database: Gene Ontology annotations
Description: Combining with the glycoprotein thrombopoietin and transmitting the signal from one side of the membrane to the other to initiate a change in cell activity.
Identifier: GO:0038164
Parent terms: is a cytokine receptor activity
Aspect: molecular function
Evidence codes: IBA biological aspect of ancestor; ISO sequence orthology; ISS sequence or structural similarity

Genes annotated directly (1):
- Mpl (Mpl proto-oncogene, thrombopoietin receptor): enables, ISS; IBA; ISO
